MP_ABNORMAL_FORELIMB_MORPHOLOGY
Mus musculus, MSigDB 2026.2.Mm, Mammalian Phenotype Ontology

any structural anomaly of the projecting rostral-most paired appendages of an animal trunk, used in particular for movement and grasping; usually denotes the arm or front limb in mammalian species

Exact source: MP:0000550

Members (182):
Pbxip1, Cacna1s, Fbn2, Lep, Thra, Ltbp1, Fbn1, Xrcc5, Hoxc8, Lnpk, Efemp2, Slc10a7, Tgfbr3, Cdk20, Fgf18, Bmp4, Pkd1, Ostm1, Fgf3, Sp8, Grem1, Sox9, Col2a1, Ofd1, Hoxd13,
Hotair, Nbr1, Runx3, Trp63, Evc2, Golph3, Tent5a, Amer1, Smpd3, Prkg2, Rdh10, Npr2, Hoxd12, Zeb1, Timp1, Runx2, Ihh, Phex, Smad3, Inpp4b, Sfn, Adamts10, Tnni2, Irf6, Chkb,
Mmp16, Twist1, Flnb, Cyp51, Fgfr1, Cyp27b1, Tcf7l2, Zfhx4, Adgrg6, Pax8, Cdo1, Hand2, Postn, Nipbl, Spin1, Sfrp2, Col1a2, Bmpr1b, Snapc4, Nsun2, Ids, Fgfr3, Reck, Pthlh, Tbx15,
Esr2, Pdpk1, Phospho1, Sparc, Dkk1, Lrp4, Vkorc1, Scx, Kdm6b, Bmper, Foxc1, Socs2, Gli2, Rpl10a, Ripk4, Enpp1, Ifitm5, Mmp14, Hoxd11, Wdr4, Bmp5, Recql4, Pappa2, Ryk, Col9a2,
Rala, Shh, Ccn2, Pkdcc, Ano6, Fkbp10, Gdf5, Ift80, Cpap, Atp11a, Cilk1, Lbx1, Esr1, Bpnt2, Tfap2a, Sik3, Ror2, Duoxa2, Zbtb16, Npat, Cdkn1c, Adamts17, Hoxd9, Nabp2, Chuk,
Lrp6, Prrx1, Dym, Egr2, Gsc, Acan, Pgr, Morc2a, Cibar1, Wnt5a, Tcf7, Elovl4, Hdac8, Col1a1, Pax1, Tgfb2, Pds5b, Kdf1, Dusp3, Rspo2, Hoxa11, Met, Lgi4, Pcsk5, Islr,
Csgalnact1, Slc29a4, Xylt1, Fgfr2, Cyp26b1, Lbr, Gli3, Fgf9, Rab23, Hspg2, Sc5d, Cbs, Fbf1, Evc, Rpl38, Tbx3, Evx2, Fgf10, Il6st, Lrrk1, Tnf, Fmn1, Hic1, Ift172, Ctsa,
Ccl4, Stac3, Disp1, Prickle1, Wnt7a, Lmx1b, Tram2
